AZD8055
Homo sapiens, DGIdb

Targets (12):
- AKT1S1 (AKT1 substrate 1): inhibitor; MyCancerGenome
- ARID1A (AT-rich interaction domain 1A): JAX-CKB
- DEPTOR (DEP domain containing MTOR interacting protein): inhibitor; MyCancerGenome
- FGFR1 (fibroblast growth factor receptor 1): JAX-CKB
- HRAS (HRas proto-oncogene, GTPase): JAX-CKB
- MAPKAP1 (MAPK associated protein 1): inhibitor; MyCancerGenome
- MLST8 (MTOR associated protein MLST8): inhibitor; MyCancerGenome
- MTOR (mechanistic target of rapamycin kinase): inhibitor; GuideToPharmacology, MyCancerGenome
- PIK3CA (phosphatidylinositol-4,5-bisphosphate 3-kinase catalytic subunit alpha): JAX-CKB
- PTEN (phosphatase and tensin homolog): JAX-CKB
- RICTOR (RPTOR independent companion of MTOR complex 2): inhibitor; MyCancerGenome, TALC
- RPTOR (regulatory associated protein of MTOR complex 1): inhibitor; MyCancerGenome, TALC
